Organism: Homo sapiens
Source: ChEA3 tissue library, brain
Content: genes co-expressed with the factor in samples of this tissue

Co-expressed genes (300):
DDX17, LENG8, NUMA1, WASH5P, PKD1P1, SNRNP70, RP11-958N24.1, PRRC2A, NPIPA1, ZSWIM8, ACAP3, RP11-1212A22.1, SGSM2, PLXNB1, PKD1, GTF2IP4, TUBGCP6, OBSCN, NISCH, CELSR3, MPRIP, SLC9A3, MAPK8IP3, MTCL2, HERC2P2,
OGT, ARHGAP21, PLCG1, PTPRS, SPTAN1, CALCOCO1, SREBF2, ANAPC2, SRRM2, KMT2D, PLEKHG5, MCF2L, ATN1, HECTD4, LRP1, PRRC2B, TAOK2, ATP2A2, MLLT6, SPEG, MAN2C1, MINK1, CIC, ZC3H7B, EXOC7,
SBF1, NLGN2, B4GALNT4, GIGYF1, INTS1, CDC50A, GNB1, DAB2IP, AC138969.4, MEGF8, LLGL1, RUSF1, MICAL3, TSPOAP1, FAM168A, CELSR2, KIF1B, DYNC1LI2, SPTBN2, SUGP2, GDI1, RAI1, TSSK5P, GGT7, TRIO,
NRBP2, FAM131B, PHLDB1, CCDC78, NR2C2, CLASP2, MADD, ADD1, CLIP2, NEURL4, GPSM1, ARHGEF2, APC2, TRIM3, IDUA, HIP1R, POLR2A, TNPO2, DCAF8, SCRN1, PSAP, ARHGEF7, C15orf62, MATCAP1, SLC34A3,
CROCC, PPFIA4, CUL9, MAPKBP1, APP, SRCAP, SYNGAP1, ARFGAP1, MAN2A2, H1-0, MAST1, PRR12, DMPK, ACADVL, WNK2, TMEM259, INPP4A, NDFIP1, WNK1, KIF5C, PIP4K2B, UBL3, SUN1, BLTP2, UBR4,
KIF1A, ARHGEF17, CDKN1B, SPAG9, GRIPAP1, ARHGAP33, CDC42BPB, CLSTN1, MYO15B, PLXNB2, ADAMTS10, APLP2, MAT2A, SIN3B, SCARB2, CHD3, MTSS2, PKD1P5, NFASC, CTIF, CLSTN3, GRIK5, CCAR2, CICP14, ABAT,
TMEM132A, PRKAR1A, ADGRB2, DYNC1H1, NYAP1, FMNL2, TNXB, DCTN1, KIFC2, ISY1-RAB43, CADM4, AFF4, USP20, AKAP8L, PLCH2, LDB1, MIB2, PKD1P6, NCAM1, EIF4A2, SUN2, SMG1, STX16-NPEPL1, GOLGA8B, GABBR1,
TMEM63C, PPIP5K1, ATP9A, BRSK1, AHSA2P, IGLON5, SERINC1, TMTC2, GTF2I, HDAC10, TMEM94, RP11-5A19.5, MGRN1, LANCL1, CNTNAP1, SYT11, TBC1D9B, PPFIA3, PICALM, OGFR, EPB41L3, PLEC, TAF1C, TNK2, MAP4,
MYO9B, DENND5A, AGRN, FASN, TMEM151B, SEPTIN3, ABCA3, PAFAH1B1, ADAM22, SLC35E2B, SEMA6C, RERE, RAB6A, WDR6, DNAJB2, SKI, OBSL1, RUSC2, UBA1, MAP3K12, UBQLN1, G3BP2, CPE, DTX3, CCNL2,
TRANK1, ENO2, YWHAG, PDIA2, SRCIN1, DLG4, SORT1, GPM6B, ARHGEF11, PI4KA, MARF1, GRK2, CARMIL3, TRIM9, HID1, ATP1A1, CDK5R1, JPH4, HNRNPL, ABCC8, WDFY3, PACS2, PDZD4, PDE4DIP, SRSF5,
ATP1A3, TENM1, DNAJC5, ADGRL1, NDOR1, LMTK3, PHF1, CNTN2, PTPRD, QKI, CEP170B, ZMYND11, INTS3, TLE2, L1CAM, TBC1D9, CACNA1B, NFIX, ASTN1, ABLIM1, RGS11, NR1D2, BTBD1, GAS7, DOCK3,
LSAMP, ABCA2, B3GAT1, TOM1L2, ADCY6, ITGAV, SECISBP2L, TTBK1, EIF4G2, ARHGEF12, SEPTIN8, AP2B1, RP11-219A15.1, PPP2R5B, DENND11, CYP26B1, HDAC5, ARHGAP23, PPM1A, RAB11FIP3, DCHS1, EVL, KLC2, GBF1, NRXN2

Transcription factor: CREBZF (CREB/ATF bZIP transcription factor)
